Organism: Homo sapiens
Source: Harmonizome dataset DisGeNET Gene-Disease Associations
Set type: disease
Association: gene-disease associations curated from genetic association studies
Measurement: genetic association by data aggregation from genome-wide association and other genetic association studies

Genes (40):
ACKR1, APOE, ARRB2, C1QTNF4, CALCA, CALCR, CCR2, CEBPZ, CNTNAP2, CSF2, CX3CR1, CXCL11, CXCR3, HYOU1, IFNA1, IFNA13, IFNLR1, IKBKG, IL6, IRAK4, IRF3, IRF7, IRF9, LAMC2, LGI1,
MAVS, PDE5A, STAT1, STING1, TBK1, TICAM1, TLR2, TLR3, TLR4, TNC, TRAF3, TRIM69, TYK2, UNC93B1, VWF

Gene list: Herpes Encephalitis
Link: https://www.disgenet.org/browser/0/1/0/C0276226
